Organism: Caenorhabditis elegans
Source: WormEnrichr library GO Cellular Component 2018
Set type: genes annotated to a Gene Ontology cellular component

Genes (21):
C26C6.9, copd-1, dab-1, ergi-2, ergi-3, ida-1, ile-1, ile-2, lin-10, lrp-1, lrp-2, rab-8, sel-9, tmed-1, tmed-10, tmed-12, tmed-13, tmed-3, tmed-4, W09G3.8, yif-1

Gene set: Golgi-associated vesicle (GO:0005798)
